Organism: Escherichia coli K-12
Source: Gene Ontology annotations
Aspect: biological process
Evidence codes: IEA electronic annotation

Genes annotated directly (1):
- apt: involved in, IEA

GO term: adenine salvage
Any process that generates adenine, 6-aminopurine, from derivatives of it without de novo synthesis.
Identifier: GO:0006168
Synonyms: adenine salvage pathway
Parent terms: is a purine nucleobase salvage; is a adenine biosynthetic process
